Leukemia_Dawczynski08_04genes
Homo sapiens, GeneSigDB

Supplemental Table II. Expression profile of IGF-I -II and IGFBP-2 -3 in leukemic cells compared to healthy MNC. Expression of genes of the IGF system in mononuclear cells from patients with acute myeloblastic leukemia (AML) at diagnosis  MNC samples from peripheral blood (PB MNC) and bone marrow ( BM MNC) of healthy controls (median ñ s.d.). The Expression of IGFBP-2 in relation to cell line KG-1  expression of IGFBP-3 and IGF-II in relation cell line MCF7 and expression of IGF-I relation to cell line Molt 4. P values are given for AML versus PB MNC and versus BM MNC (Mann-Whitney U test  *P<0.05).

Tissue: Leukemia
Study organism: Human
Platform: Custom cDNA Array
Source paper: PMID 17635002, SuppTable21

Genes (4):
IGF1, IGF2, IGFBP2, IGFBP3
